GO term: molybdopterin cofactor biosynthetic process
Species: Drosophila melanogaster
Database: Gene Ontology annotations
Description: The chemical reactions and pathways resulting in the formation of the molybdopterin cofactor (Moco), essential for the catalytic activity of some enzymes, e.g. sulfite oxidase, xanthine dehydrogenase, and aldehyde oxidase. The cofactor consists of a mononuclear molybdenum (Mo-molybdopterin) or tungsten ion (W-molybdopterin) coordinated by one or two molybdopterin ligands.
Identifier: GO:0032324
Synonyms: molybdopterin cofactor anabolism; molybdopterin cofactor synthesis
Parent terms: is a molybdopterin cofactor metabolic process; is a organophosphate biosynthetic process
Child terms with annotated genes: Mo-molybdopterin cofactor biosynthetic process (7)
Aspect: biological process
Evidence codes: IEA electronic annotation; ISS sequence or structural similarity

Genes annotated directly (3):
- cin (cinnamon): involved in, IEA
- Mocs2B (Molybdenum cofactor synthesis 2B): involved in, IEA
- Uba4 (Ubiquitin-like activating enzyme 4): involved in, ISS

Further genes annotated to more specific terms (4):
- mal (maroon-like)
- Mocs1 (Molybdenum cofactor synthesis 1)
- Mocs2A (Molybdenum cofactor synthesis 2A)
- Nfs1 (Nfs1 cysteine desulfurase)
